# dorsal part of PHyB

Organism: Mus musculus
Source: Enrichr library Allen Brain Atlas
Set type: genes expressed above or below the brain average in a brain structure
Resource: http://www.brain-map.org/

Up-regulated or higher (301):
Aamp, Abcc9, Adamts1, Adcyap1, Adra2a, Alg2, Alk, Amhr2, Amigo2, Angel2, Hap1, Arhgap36, Arl10, Arl6, Art4, Asb4, Ascl1, Ascl2, Asl, Aspn, Atoh1, Atp13a4, Baiap3, Bcam, Bex4,
Blcap, Bpi, Brd1, Brd3, Bsx, C12ORF10, C16ORF52, C19ORF47, C1ORF146, C1ORF198, C22ORF23, C5ORF42, Cabyr, Calcr, Camsap1, Carmil3, Cartpt, Cbx5, Ccdc180, Ccdc78, Ccdc82, Ccl24, Cd200, Cd200r1, Cd8b1,
Cd99l2, Cdc7, Cdh4, Cdhr2, Cdk20, Cdkn2c, Chaf1a, Chrm5, Cldn12, Cnot10, Cnr2, Cog2, Col9a2, Colec11, Coq8b, Creb3l3, Csn2, Ctxn2, Cul7, Cwc15, Dclre1b, Dcxr, Ddx39b, Ddx55, Des,
Dlk1, Dnajc16, Doc2b, Donson, Dusp19, Dync2h1, Eaf2, Ece2, Ecel1, Eif3m, Epm2aip1, Erp29, Erp44, Esr1, Esyt3, Ets2, Exosc7, Fah, Fam53a, Fbxo10, Fbxo17, Fezf1, Fgfr3, Fhl1, Foxb1,
Frmpd2, Fxyd6, Gabrg1, Gabrp, Gabrq, Gal, Galns, Galr1, Gba1, Get1, Gnai2, Golga5, Gpc3, Gpc4, Gpld1, Gpr101, Gpr35, Gpr50, Gpr62, Gps1, Gpx3, Gramd1a, Grb10, Gsta3, Gstz1,
Gtf2h2, Gtf3c2, Ngb, Hc, Hcrt, Hdac7, Hdc, Hmgcs2, Hook2, Hspa13, Icam4, Igf2, Il17f, Il27ra, Ints9, Isl1, Itih3, Jag1, KIAA1024L, Kif17, Kmt5c, Krt34, Lair1, Lars2, Lcn8,
Ldoc1, Lgals2, LOC728392, Luc7l, Ly96, Maged2, Magel2, Mapk15, Mbd6, Mesd, Mgp, Morn1, Mpo, Pip, Mttp, Muc13, Mycbpap, N4bp1, N4bp2l1, Nags, Napepld, Ncam1, Ndn, Ndrg2, Nenf,
Nipal4, Nit2, Nkain2, Nme3, Nmrk1, Nnat, Nol3, Npy2r, Nr5a1, Nrsn2, Nubpl, Nucb2, Odad4, Or10v1, Or1q1, Or56a3, Ormdl3, Ostc, Otp, Pafah2, Pak3, Pcbd1, Pcca, Pcsk1, Pcsk1n,
Pctp, Pcyox1, Pdia6, Peg10, Pfdn5, Pgap1, Pgrmc1, Phospho2, Pigl, Pkp3, Pla2g10, Plagl1, Pmch, Pnck, Pnma8b, Podxl2, Poldip3, Prmt2, Prpsap2, Qrfp, Rab27a, Rab27b, Ralb, Rbmx2, Rcn1,
Rftn1, Rfx4, Rhbdd2, Rnf121, Rpl35a, Rpl3l, Rpn2, Rps12, Rps15, Rps21, Rps25, Rps26, Rps7, Rtl5, Samsn1, Scara5, Scg2, Sdc2, Shd, Slc12a4, Slc16a10, Slc1a4, Slc24a1, Slc25a15, Slc6a11,
Smpd2, Smurf1, Spag16, Spcs2, Spint2, Spon2, Sptlc3, Ssr1, Stard3nl, Stat5b, Tac2, Tacr3, Tent5a, Tlr9, Tmbim6, Tmed4, Tmem176a, Tmem176b, Tmem183a, Tmx1, Tnrc6a, Top3a, Trh, Trhr, Trip4,
Tro, Ttll8, Tubg2, Txndc5, Uck2, Ucp1, UGT1A4, Usp11, Usp29, Vangl2, Vash2, Vat1, Vat1l, Vmo1, Vps11, Wdr6, Wee2, Wfdc5, Wsb1, Xpc, Zbtb5, Zcchc12, Zdbf2, Zhx1, ZNF483,
ZNF519

Down-regulated or lower (300):
Abhd6, Acbd5, Acox3, Acsl4, Adgra2, Adgrg3, Ahdc1, Alg1, Aloxe3, Ambp, Ampd1, Ankrd34c, Arhgap42, Arhgef11, Arid5a, Arl4d, Arl6ip4, Arpc2, Atg12, Atp10a, B3galt1, Bag5, Baz1a, Bdkrb2, Bdp1,
BOD1L1, Brsk2, C12ORF42, C14ORF80, C1ORF64, C4ORF22, C4ORF36, C9ORF3, Cacnb4, Cblb, Cbx6, Ccdc126, Ccdc91, CCL3L3, Ccny, Ccr6, Cd207, Cd72, Cdk5rap2, Cds1, Cep295, Cfp, Chlsn, Chm, Chst14,
Cklf, Clec16a, Clybl, Cntn4, Col18a1, Col4a6, Cops9, Coq9, Cpeb3, Cstf1, Ctnna2, CXORF66, Cyp26b1, CYP2C18, Ddx25, Ddx49, Depdc5, Dhps, Dhx16, Dhx38, Dixdc1, Dnali1, Dstyk, Dusp12, Dync2i1,
Eef1akmt2, Eif1ax, Eif3k, Erbin, Evi5, Exoc4, Exoc8, Fbxo27, Fbxo33, Fibcd1, Foxk1, Foxred2, Gfod1, Glcci1, Glt1d1, Gmppb, Gnal, Gpkow, Gpr18, Gramd2a, Gspt1, Gtf2h5, Gtsf1l, Gucy1a2, Hapln1,
Hdx, Hes2, Hif1an, Hps4, Hsd17b7, Ift46, Il17a, Impa1, Ing3, Insc, Ints5, Ints6, Intu, Itga9, Jagn1, Jak1, Kcns2, Kcp, Kctd17, Kctd6, Kdm5c, KIAA1614, Kif1c, Kif27, Klf13,
Kpna2, Krt12, Krt35, Krt75, Ksr1, Larp4, Lats2, LOC100652824, Lpp, Lrp4, Lrrtm3, Lsm14b, Lsr, Bap1, Man1c1, Mapk8, Mc2r, Mchr1, Mecr, Mfap3l, Mip, Mitf, Mix23, Mllt10, Mob4,
Mphosph8, Mre11a, Mrpl3, Mrpl34, Msh6, Mtpap, Mtrf1l, Muc5b, Mxd1, Mycbp, Myct1, Mylpf, Myo5c, Naa50, Ncapd3, Ncbp1, Ndufc1, Nkpd1, Nphp4, Nploc4, Nprl3, Nr1h2, Nrip3, Nup85, Or13j1,
Orc2, Osm, Otc, Pabpc5, Pacsin3, Paip1, Pals2, Patj, Pcgf3, Pdcd2l, Pdhx, Pex10, Pex26, Pgbd1, Pgs1, Pigm, Pigo, Pih1d1, Pkn3, Plaa, Plpbp, Pno1, Polg, Polh, Poll,
Polr2g, Polrmt, Pop5, Ppargc1b, Ppm1h, Ppp1r3d, Prkag1, Prkd2, Prpf40b, Prps2, Ptar1, Ptk7, Ptpre, Ptpru, Purg, Qrich1, Rab10, Rab11fip5, Rabep1, Rad52, Rapgef6, Rasa2, Rnf20, Rnf222, Rnf4,
Rnft2, Rtp1, Rufy4, Rwdd1, Scn8a, Sctr, Selenoi, Sfmbt2, Sgpl1, Sh3bgrl2, Shroom2, Slc16a6, Slc25a37, Slc25a40, Slc30a3, SLC35E2B, Slc38a12, Slc6a8, Slitrk4, Snap23, Snx17, Soat1, Acat2, Spata25, Spry3,
Spsb3, St3gal6, Stard3, Stk10, Sucnr1, Suds3, Taf5l, Tas2r138, Tbc1d9, Tcf12, Tdp2, Terf2, Tlk2, Tmed5, Tmed6, Tmem132c, Tmem135, Tmem216, Tomm22, Tpcn1, Tppp2, Tprg1, Trim10, Trim16, Trim23,
Trim37, Trim8, Trmt2b, Trp53inp2, Tspyl5, Ttc39b, Twist1, Ube2d1, Ube2u, Ube3b, Umodl1, Vax2, Vps36, Wtap, Xpo4, Zbtb16, Zbtb35, Zc3h12c, Zdhhc21, Zfp212, Zfp382, Zfp804a, ZNF180, ZNF317, ZNF438
